Organism: Danio rerio
Source: Gene Ontology annotations
Aspect: biological process
Evidence codes: IBA biological aspect of ancestor

Genes annotated directly (2):
- polr1d (RNA polymerase I and III subunit D): involved in, IBA
- polr1f (RNA polymerase I subunit F): involved in, IBA

GO term: transcription elongation by RNA polymerase I
The extension of an RNA molecule after transcription initiation and promoter clearance at an RNA polymerase I specific promoter by the addition of ribonucleotides catalyzed by RNA polymerase I.
Identifier: GO:0006362
Synonyms: RNA elongation from Pol I promoter; transcription elongation from RNA polymerase I promoter
Parent terms: is a DNA-templated transcription elongation; part of transcription by RNA polymerase I
